Organism: Homo sapiens
Source: Harmonizome dataset COMPARTMENTS Text-mining Protein Localization Evidence Scores
Set type: cellular component
Association: protein-cellular component associations from automated text-mining of biomedical literature
Measurement: association by text-mining

Genes (515):
U2AF2, PRPF19, DHX8, PRPF8, SNRPA, SRSF2, DHX15, SNRNP70, SMN2, SLU7, CDC5L, SF3A2, EFTUD2, SF1, SRSF1, PRPF3, PRPF18, SNRPD1, HNRNPC, HNRNPDL, U2AF1, SF3B1, SF3A1, DDX23, CWC25,
DDX46, PRPF6, TFIP11, SF3B2, SMN1, SRPK1, PNISR, COIL, TXNL4A, PRMT5, GEMIN6, PRPF31, PHAX, SMNDC1, DDX20, DDX47, CBS, CWC22, SNRNP200, PTBP1, DDX19B, RNPS1, PRPF4, DBR1, USP39,
ZRANB2, SNW1, RBM22, GEMIN7, SNRPB, SRSF5, PPIL1, SNRPD2, PRPF40A, LSM2, CLK1, CTNNBL1, TGS1, DHX16, STRAP, SART3, SRSF4, PLRG1, GEMIN4, PQBP1, USB1, RBM5, AQR, LSM7, FBLL1,
SRRM2, SART1, ASXL1, WBP4, BUD13, DDX42, FUS, SF3B4, MAGOHB, PUF60, SNRPE, MAGOH, NAA38, GEMIN5, XAB2, EIF4A3, ZRSR2, SCNM1, HNRNPA1, PRPF40B, GEMIN8, SFPQ, DROSHA, CD2BP2, RRM2,
BUD31, LSM5, HNRNPA2B1, CDC40, BCAS2, PRMT7, SKAP2, NCBP2, SNRPA1, LSM11, TET2, TCERG1, LSM3, PPWD1, RNF10, EMC2, LSM10, BCLAF1, SRPK2, HMGXB3, RNPC3, CLK4, RRM1, SRRM4, UBL5,
SRSF3, HNRNPK, OR4C6, TASOR2, DNAI4, LSM1, RBM20, SND1, DHX35, SNRPN, CRNKL1, CHERP, HNRNPM, NUDT4, PNN, POLR2L, RBFOX1, SHQ1, SF3B3, LSM6, HNRNPH3, WDR77, RBMY1F, SKIC2, UQCC1,
RBM25, CLNS1A, HNRNPL, HNRNPH1, PRP4K, MIR211, RUNX1, SUGP2, PSMD5, LSM4, DDX24, SPCS2, RPL30, SNU13, U2AF1L4, GARIN3, WBP11, TAF15, DNAJC7, RBMY1J, RBM15B, FBXO44, SCN4A, C9orf78, NOP56,
RNF113A, SNRPD3, TRUB1, NOP58, RIOK1, TPM2, RBMX, PPIH, RBM42, HFM1, RAE1, GPKOW, HNRNPF, MELK, EWSR1, UPF1, PCCB, ZNF263, LUC7L2, TARDBP, MANF, EZH2, RBM28, DEK, DKC1,
PRPF38A, OSR1, KHSRP, CNGB1, SCN11A, DNAH8, NXF1, NCBP3, NOP10, SYF2, MAN1A2, EIF4H, YBX1, IVNS1ABP, CDK13, SUGP1, CLK2, ARPC5L, NDOR1, WDR45, DDX39B, NLRP8, SNUPN, SNRPB2, LGALS3,
NSUN5, IDH1, KDM6A, TDRD3, THOC5, SAP18, SNORD52, KHDRBS1, SSPN, DICER1, PSMD2, PHF5A, SPI1, ESRP2, TRA2B, TSN, USP4, CD4, HNRNPA3, RP9, XPO1, UBA7, ST18, NONO, UBN1,
PPP1R8, EEF2, TXNL4B, TP53, NHP2, PAX5, SCAF11, SEC63, LGALS1, SRSF9, RBM4, FLT3LG, FLT3, PSKH1, TTC4, ZFP36, ADAR, DGCR8, ARHGAP4, SYMPK, ACIN1, CT47A9, WDFY1, PTPRT, CHODL,
ZIC4, SCN5A, DNMT3A, NPB, WT1, TOP1, SLA2, ZMYM3, UHMK1, TMBIM6, RPL13A, UPF2, CREBZF, LUC7L3, THRAP3, MDM2, MAPRE2, IPO11, IGFALS, CD44, POC1A, CCNL1, CDK12, PTPA, RNASE1,
CELF4, MIR100, GATA3, BCL6, RPL10, CABP4, PAX2, SETD2, PCCA, NAIP, LAMTOR2, CRIPTO, RBMXL1, UPF3B, WTAP, PSMC2, SPCS3, TUBB1, SPATA13, EED, PTMS, PARP14, CAPN6, ADARB1, ZNF501,
ZNF569, ZNF763, ZNF629, HNRNPH2, GNAT1, GDF3, ZNF44, PRDM14, SRSF10, ECI1, BCL6B, ZBTB7B, CDK2, IGHMBP2, ZPR1, GTF2F1, ERCC3, WRAP53, CACTIN, RPL23A, ZMYND11, ZNF436, GMDS, E4F1, RUVBL2,
KAT8, HNRNPR, PHGDH, ATP2C1, SLAMF6, RPL31, IPO7, GRSF1, BEX1, PSMD13, MSMB, FARS2, RPL10A, FRG1, ATXN1, BEX2, NUCLEOLIN, AHSA1, ZKSCAN7, CLTA, PSMC1, FARSB, EIF4G1, PIWIL1, RNGTT,
BRWD1, CPSF1, SEMA4A, LIG1, KIN, MGAM, NOTCH1, IGLL1, KLF1, CUX2, LIG3, SNRK, SCN8A, ALYREF, DDX3X, RPL41, KIF3C, EEF1G, AICDA, UROS, BCL2L1, ETV5, SSB, SELENOH, REV3L,
ERH, SNRPG, SRPX2, XRN2, BOP1, KLHL27, DDX39A, NTRK3, MBD1, OMD, IL7, G6PC2, ZIC1, ID2, SH3PXD2B, PPEF1, SLITRK1, SLAMF1, HBG2, IGLV7-43, FOS, LXN, GATA2, PAX3, RARRES2,
CSF2, TBX2, MITF, BCL11B, OGN, PNP, DPYSL3, SOX4, UROD, LSS, BAK1, RUNX2, GATA1, CDK1, EOMES, TCF7, ACAP1, NKX2-5, RBMY1A1, RBM14, LMO2, CD34, UBR5, ST13, DAZL,
E2F1, KRT1, MT2A, RAG1, SMARCC2, ESCO2, CAPN10, BGN, SALL1, KRT14, WDR5, RARB, CDC25B, ALAD, TAL1, ASCC3, MADCAM1, SP7, HMBS, LCK, POU5F1, UBA52, GPC3, RBP3, PIN1,
ZP2, UBC, DCN, GLI2, TFRC, IL7R, RPS27A, GRIA2, CD19, FMOD, CSTF2, BBOX1, DDB2, PITX1, MYH10, PPP6C, PPP3CC, RBSN, PPP5C, PPP2CB, MCM7, RGPD3, PPP3CB, ADA, PPP3CA,
PPP1CB, TAF8, PPP1CC, DDB1, PPP4C, PPP2CA, PPP1CA, RANBP2, WRN, RBM23, CASP2, GHR, BCL10, ZBTB16, OLIG2

Gene list: spliceosomal complex
Any of a series of ribonucleoprotein complexes that contain RNA and small nuclear ribonucleoproteins (snRNPs), and are formed sequentially during the splicing of a messenger RNA primary transcript to excise an intron. (Gene Ontology, GO_0005681)
